Gene list: KIT -> MITF Signaling
Species: Homo sapiens
Database: Enrichr library Elsevier Pathway Collection
Set type: genes taking part in a curated pathway
Resource: http://www.transgene.ru/disease-pathways/

Genes (21):
- MAP2K2 (mitogen-activated protein kinase kinase 2)
- GRB2 (growth factor receptor bound protein 2)
- CDC42 (cell division cycle 42)
- RASGRP1 (RAS guanyl releasing protein 1)
- RAF1 (Raf-1 proto-oncogene, serine/threonine kinase)
- SHC1 (SHC adaptor protein 1)
- MITF (melanocyte inducing transcription factor)
- VAV2 (vav guanine nucleotide exchange factor 2)
- PDPK1 (3-phosphoinositide dependent protein kinase 1)
- MAP2K1 (mitogen-activated protein kinase kinase 1)
- KITLG (KIT ligand)
- RAC1 (Rac family small GTPase 1)
- MAP3K1 (mitogen-activated protein kinase kinase kinase 1)
- PLCG1 (phospholipase C gamma 1)
- SOS1 (SOS Ras/Rac guanine nucleotide exchange factor 1)
- RASGRF1 (Ras protein specific guanine nucleotide releasing factor 1)
- MAPK1 (mitogen-activated protein kinase 1)
- ITPR1 (inositol 1,4,5-trisphosphate receptor type 1)
- PTK2B (protein tyrosine kinase 2 beta)
- SRC (SRC proto-oncogene, non-receptor tyrosine kinase)
- KIT (KIT proto-oncogene, receptor tyrosine kinase)
